Gli2 (GLI-Kruppel family member GLI2)
Mus musculus, TransmiR v3, ChIP-seq

Level 1: binding at a predicted promoter (8):
- mmu-mir-101c
- mmu-mir-224
- mmu-mir-452
- mmu-mir-5103
- mmu-mir-5129
- mmu-mir-7074
- mmu-mir-760
- mmu-mir-8105
